Organism: Homo sapiens
Source: Harmonizome dataset GeneRIF Biological Term Annotations
Set type: biological term
Association: gene-biological term associations from literature-supported statements describing functions of genes
Measurement: association by literature curation

Genes (290):
ABCC8, ABCD1, ACVR2A, ACVR2B, AFP, AKT1, ALDH1A2, ALPP, APAF1, APC, AR, ASZ1, ATF7IP, ATP1A4, ATRX, AURKB, AZF1, BAK1, BAX, BCCIP, BCL2, BIRC5, BIRC7, BMP2, BMP4,
BMP7, BOLL, BRAF, BRCA1, BRCA2, BRDT, C1QBP, CACNA1H, CASP3, CCL5, CCN2, CCNB3, CCND1, CCND2, CCNE1, CCNK, CCR5, CD1D, CD82, CD9, CDC25B, CDH1, CDH2, CDKN1B, CDKN2A,
CDX2, CGA, CGB3, CHD7, CHEK2, CMTM2, COL4A5, CREM, CRIPTO, CRIPTO3, CSF2, CTAG1B, CTCF, CXCL10, CXCR4, CYP11B1, CYP11B2, CYP19A1, CYP26B1, DAZ1, DAZL, DDX1, DDX20, DDX25, DDX3Y,
DDX4, DICER1, DMC1, DMRT1, DND1, DNMT1, DNMT3A, DNMT3B, DNMT3L, DPPA3, DZIP1, EEF1A1, EGFR, ENTPD5, EPCAM, ERBB2, ERCC1, ERCC4, ERCC6, ERVK-6, ESR1, ESR2, FANCL, FAS, FASLG,
FASN, FGF2, FGF4, FGFR2, FGFR3, FHIT, FSHR, G6PD, GAGE1, GAGE12I, GATA3, GATA6, GCNT1, GFRA1, GGNBP1, GJA1, GMCL1, GNAS, GPC3, GPER1, GRB7, GSTM1, GSTP1, GSTT1, H19,
HAVCR1, HDAC1, HDAC2, HDAC3, HIF1A, HMGB1, HMOX1, HRAS, HSD17B4, IGF2, IGFBP2, INHBA, INS, INSL3, KCNE1, KCNQ1, KDM3A, KDM6A, KISS1, KIT, KITLG, KMT2C, KPNA2, KRAS, KRIT1,
KRT79, LEFTY1, LEFTY2, LHCGR, LHX8, LIN28A, LIN28B, LIPE, LIPG, LPL, MAGEA1, MAK, MAST2, MBD1, MBD2, MCF2, MCL1, MDM2, MDM4, MECP2, MET, MIR142, MIR199A1, MIR302A, MIR367,
MIR371A, MIR372, MIR373, MIRLET7A1, MLH1, MLH3, MME, MSH2, MSH5, MTHFR, MTOR, MTR, MTRR, MUC1, NANOG, NANOS1, NANOS2, NANOS3, NBN, NFKB1, NKX3-1, NLGN4X, NR0B1, PARP1, PASK,
PAX2, PAX8, PDCL2, PDE11A, PDHA1, PDHA2, PDPN, PGR, PIK3CG, PIWIL1, PIWIL2, POLG, POLR3G, POU2AF1, POU5F1, PPP2R2A, PRC1, PRDM1, PRLR, PRMT5, PRND, PRNP, PROM1, PRSS50, PTCH1,
PTCHD3, PTEN, PTPN23, PUM2, RAB25, RASGRF1, RBMXL2, RBMY1A1, RET, RFPL4A, RLN1, RNF4, RPS4Y2, SALL4, SCNN1A, SCNN1B, SCNN1G, SDC4, SERPINB6, SERPINE1, SERPINE2, SF1, SHBG, SHCBP1L, SLC22A3,
SLC25A31, SMARCA4, SNAPIN, SNRPN, SOHLH1, SOX17, SOX2, SPATA17, SPRY4, SRGAP2, SUFU, SYCP3, TBXT, TCL1A, TERT, TFAP2C, TLE4, TLR4, TLR6, TNFSF10, TNFSF13, TNFSF13B, TP53, TP63, TRD,
TRG, TRPV1, TSPY1, UCK2, USP9Y, VDR, VEGFA, VHL, WNT3A, XIST, XPC, XRCC1, YBX2, ZAR1, ZDHHC14

Gene list: germ
A small mass of living substance capable of developing into an organism or one of its parts. (BRENDA Tissue and Enzyme Source Ontology, BTO_0000514)
